# TG(24:1(15Z)/20:4(5Z,8Z,11Z,14Z)/20:4(5Z,8Z,11Z,14Z))

Organism: Homo sapiens
Source: Harmonizome dataset HMDB Metabolites of Enzymes
Set type: metabolite
Association: protein-metabolite associations by manual literature curation
Measurement: association by literature curation

Genes (34):
- APOA1 (apolipoprotein A1)
- APOA4 (apolipoprotein A4)
- APOA5 (apolipoprotein A5)
- APOB (apolipoprotein B)
- APOC3 (apolipoprotein C3)
- APOE (apolipoprotein E)
- CD36 (CD36 molecule (CD36 blood group))
- CEL (carboxyl ester lipase)
- CES1 (carboxylesterase 1)
- CETP (cholesteryl ester transfer protein)
- CPT1A (carnitine palmitoyltransferase 1A)
- CPT1B (carnitine palmitoyltransferase 1B)
- CPT2 (carnitine palmitoyltransferase 2)
- DGAT1 (diacylglycerol O-acyltransferase 1)
- DGAT2 (diacylglycerol O-acyltransferase 2)
- LIPA (lipase A, lysosomal acid type)
- LIPC (lipase C, hepatic type)
- LIPE (lipase E, hormone sensitive type)
- LIPF (lipase F, gastric type)
- LIPG (lipase G, endothelial type)
- LPL (lipoprotein lipase)
- MGLL (monoglyceride lipase)
- MOGAT1 (monoacylglycerol O-acyltransferase 1)
- MOGAT2 (monoacylglycerol O-acyltransferase 2)
- MOGAT3 (monoacylglycerol O-acyltransferase 3)
- MTTP (microsomal triglyceride transfer protein)
- P4HB (prolyl 4-hydroxylase subunit beta)
- PLB1 (phospholipase B1)
- PNLIP (pancreatic lipase)
- PNLIPRP1 (pancreatic lipase related protein 1)
- PNLIPRP2 (pancreatic lipase related protein 2 (gene/pseudogene))
- PNPLA3 (patatin like domain 3, 1-acylglycerol-3-phosphate O-acyltransferase)
- PNPLA4 (patatin like domain 4, phospholipase and triacylglycerol lipase)
- SLC27A1 (solute carrier family 27 member 1)

Link: http://www.hmdb.ca/metabolites/HMDB52226
